Phenotype: normal spatial extent of histone H3-K9 methylation at peri-centromere during vegetative growth
Species: Schizosaccharomyces pombe
Database: PomBase single-locus phenotype annotations
Description: A cellular process phenotype observed in the vegetative growth phase of the life cycle in which methylation of lysine at position 9 of histone H3 occurs over the same portion of the peri-centromere as normal (i.e. indistinguishable from wild type).
Identifier: FYPO:0008072
Synonyms: normal histone H3-K9 methylation spreading at peri-centromere during vegetative growth
Parent terms: is a normal histone H3-K9 methylation at centromere during vegetative growth; is a normal spatial extent of histone H3-K9 methylation during vegetative growth

Genes whose perturbation gives this phenotype (1):
- tas3 (RITS complex subunit 3): tas3deltaTAM (partial_amino_acid_deletion, Not assayed or wild type, reporter gene assay) PMID:19394293
